Organism: Homo sapiens
Source: DisGeNET, all sources
Class: Disease or Syndrome

Score below 0.1, mostly text-mined (8):
- VPS13A (vacuolar protein sorting 13 homolog A)
- PANK2 (pantothenate kinase 2)
- RN7SL263P (RNA, 7SL, cytoplasmic 263, pseudogene)
- APOB (apolipoprotein B)
- CP (ceruloplasmin)
- PIK3C2A (phosphatidylinositol-4-phosphate 3-kinase catalytic subunit type 2 alpha)
- XK (X-linked Kx blood group antigen, Kell and VPS13A binding protein)
- PART1 (prostate androgen-regulated transcript 1)

Disease: Acanthocytosis
UMLS: C0687751
